Organism: Mus musculus
Source: Gene Ontology annotations
Aspect: molecular function
Evidence codes: IEA electronic annotation; ISO sequence orthology; ISS sequence or structural similarity

Genes annotated directly (1):
- Fasn (fatty acid synthase): enables, IEA; ISS; ISO

GO term: (3R)-hydroxyacyl-[acyl-carrier-protein] dehydratase activity
Catalysis of the reaction: a (3R)-hydroxyacyl-[acyl-carrier-protein] = a (2E)-enoyl-[acyl-carrier-protein] + H2O.
Identifier: GO:0019171
Synonyms: 3-hydroxyacyl-[acyl-carrier protein] dehydratase activity; 3-hydroxyacyl-ACP dehydratase activity
Parent terms: is a hydro-lyase activity
